Organism: Arabidopsis thaliana
Source: Gene Ontology annotations
Aspect: biological process
Evidence codes: IEA electronic annotation; IMP mutant phenotype

Genes annotated directly (2):
- XDH1: acts upstream of or within, IMP PMID:17872919 | involved in, IEA
- XDH2: involved in, IMP PMID:17872919; IEA

GO term: xanthine metabolic process
The chemical reactions and pathways involving xanthine, 2,6-dihydroxypurine, a purine formed in the metabolic breakdown of guanine but not present in nucleic acids.
Identifier: GO:0046110
Synonyms: xanthine metabolism
Parent terms: is a purine nucleobase metabolic process
